Organism: Mus musculus
Source: Mouse Genome Informatics, Mammalian Phenotype annotations of single-gene genotypes

Genes whose perturbation gives this phenotype (16):
- Ltbp4 (latent transforming growth factor beta binding protein 4): Ltbp4<Gt(U3Cre)1Vmel>/Ltbp4<Gt(U3Cre)1Vmel> PMID:12208849
- Atp7a (ATPase, copper transporting, alpha polypeptide): Atp7a<Mo-blo>/Y PMID:937819
- Vamp4 (vesicle-associated membrane protein 4): Vamp4<em1(IMPC)Ccpcz>/Vamp4<em1(IMPC)Ccpcz>
- Igf2r (insulin-like growth factor 2 receptor): Igf2r<tm2Arge>/Igf2r<+> PMID:8806828; Igf2r<tm1Arge>/Igf2r<+> PMID:8806828; Igf2r<tm2Arge>/Igf2r<tm2Arge> PMID:8806828; 1 more
- Kcnab3 (potassium voltage-gated channel, shaker-related subfamily, beta member 3): Kcnab3<tm1.1(KOMP)Vlcg>/Kcnab3<tm1.1(KOMP)Vlcg>
- Dennd1b (DENN domain containing 1B): Dennd1b<tm1.2Achn>/Dennd1b<tm1.2Achn> PMID:26774822
- Mark2 (MAP/microtubule affinity regulating kinase 2): Mark2<Gt(pSABetageo)38Bss>/Mark2<Gt(pSABetageo)38Bss> PMID:10491259
- Nfe2l2 (nuclear factor, erythroid derived 2, like 2): Nfe2l2<tm1Ywk>/Nfe2l2<tm1Ywk> PMID:10535991
- Impact (impact, RWD domain protein): Impact<em1(IMPC)Ccpcz>/Impact<em1(IMPC)Ccpcz>
- Cldn18 (claudin 18): Cldn18<tm1.1(KOMP)Vlcg>/Cldn18<tm1.1(KOMP)Vlcg>
- Wwtr1 (WW domain containing transcription regulator 1): Wwtr1<tm1Hku>/Wwtr1<tm1Hku> PMID:19498055
- Adk (adenosine kinase): Adk<em1(IMPC)Ccpcz>/Adk<+>
- Tlr4 (toll-like receptor 4): Tlr4<Lps-d>/Tlr4<Lps-d> PMID:17053835; Tlr4<tm1Aki>/Tlr4<tm1Aki> PMID:17053835; Tlr4<lps-del>/Tlr4<lps-del> PMID:17053835
- Hlx (H2.0-like homeobox): Hlx<tm1Rph>/Hlx<tm1Rph> PMID:8557196
- Lrrc8a (leucine rich repeat containing 8A VRAC subunit A): Lrrc8a<tm1.1(KOMP)Vlcg>/Lrrc8a<+>
- Twist2 (twist basic helix-loop-helix transcription factor 2): Twist2<tm1.1(KOMP)Vlcg>/Twist2<+>

Further genes annotated to more specific terms (39):
- Padi6 (peptidyl arginine deiminase, type VI)
- Mtg1 (mitochondrial ribosome-associated GTPase 1)
- Dusp14 (dual specificity phosphatase 14)
- Hey2 (hairy/enhancer-of-split related with YRPW motif 2)
- Ppargc1a (peroxisome proliferative activated receptor, gamma, coactivator 1 alpha)
- Apbb2 (amyloid beta precursor protein binding family B member 2)
- Ptger4 (prostaglandin E receptor 4 (subtype EP4))
- Gpi1 (glucose-6-phosphate isomerase 1)
- Spin4 (spindlin family, member 4)
- Pdgfra (platelet derived growth factor receptor, alpha polypeptide)
- Siglec1 (sialic acid binding Ig-like lectin 1, sialoadhesin)
- Fstl1 (follistatin-like 1)
- Thbd (thrombomodulin)
- Ldha (lactate dehydrogenase A)
- Npc2 (NPC intracellular cholesterol transporter 2)
- Spp1 (secreted phosphoprotein 1)
- Ids (iduronate 2-sulfatase)
- Nek6 (NIMA (never in mitosis gene a)-related expressed kinase 6)
- Csrp3 (cysteine and glycine-rich protein 3)
- Fbxw5 (F-box and WD-40 domain protein 5)
- Npc1 (NPC intracellular cholesterol transporter 1)
- Snord50a (small nucleolar RNA, C/D box 50A)
- Snord50b (small nucleolar RNA, C/D box 50B)
- Myzap (myocardial zonula adherens protein)
- Rap1gds1 (RAP1, GTP-GDP dissociation stimulator 1)
- Hck (Hck proto-oncogene, Src family tyrosine kinase)
- Hspb8 (heat shock protein family B (small) member 8)
- Ace2 (angiotensin converting enzyme 2)
- Adgrf5 (adhesion G protein-coupled receptor F5)
- Tbc1d25 (TBC1 domain family, member 25)
- Kcnd1 (potassium voltage-gated channel, Shal-related family, member 1)
- Ccdc33 (coiled-coil domain containing 33)
- Ncoa1 (nuclear receptor coactivator 1)
- Klf3 (Kruppel-like transcription factor 3 (basic))
- Grb10 (growth factor receptor bound protein 10)
- Gpc3 (glypican 3)
- Pik3cb (phosphatidylinositol-4,5-bisphosphate 3-kinase catalytic subunit beta)
- Nr3c1 (nuclear receptor subfamily 3, group C, member 1)
- Scn5a (sodium channel, voltage-gated, type V, alpha)

Phenotype: enlarged lung
increased size of the lung compared to controls
Identifier: MP:0004882
Synonyms: increased lung size
Parent terms: is a abnormal lung size; is a organomegaly
Child terms with annotated genes: pulmonary hyperplasia (5); increased lung weight (39)
